Phenotype: eye equator
Species: Drosophila melanogaster
Database: FlyBase phenotype annotations (phenotypic class, or the anatomical structure affected)
Description: Line on the dorsoventral midline of the adult eye that separates the dorsal and ventral ommatidia, forming a line of mirror image symmetry.
Identifier: FBbt:00004509
Parent terms: is a anatomical line; part of eye

Genes whose perturbation gives this phenotype (9):
- pnr (pannier): pnr<VX6> (ectopic, somatic clone) PMID:10662640
- fng (fringe): fng<13> (ectopic, somatic clone) PMID:10572059; fng<13> (somatic clone) PMID:9748163
- ptc (patched): ptc<k09829> (ectopic) PMID:8575324
- hh (hedgehog): hh<αTub84B.PB> (ectopic) PMID:8575309
- Pka-C1 (Protein kinase, cAMP-dependent, catalytic subunit 1): Pka-C1<01272> (ectopic) PMID:8575324; Pka-C1<01272> (ectopic, somatic clone) PMID:8575324
- mirr (mirror): mirr<e48> (ectopic) PMID:10572059; mirr<e48> (ectopic, somatic clone) PMID:10572059
- cora (coracle): cora<15> PMID:9843584; cora<2> PMID:9843584
- hop (hopscotch): hop<2> (ectopic) PMID:10479459; hop<29> (ectopic) PMID:10479459
- M80-39 (M80-39): M80-39<M80-39> (cell non-autonomous, ectopic, somatic clone) PMID:11222137
